microRNA set: TCF7L2
Species: Homo sapiens
Database: miEAA, TransmiR Transcription factors precursor

microRNAs (524):
hsa-mir-1285-1, hsa-mir-6740, hsa-mir-4804, hsa-mir-186, hsa-mir-3944, hsa-mir-7854, hsa-mir-4258, hsa-mir-30e, hsa-mir-12127, hsa-mir-423, hsa-let-7b, hsa-mir-3196, hsa-mir-1229, hsa-mir-4721, hsa-mir-1303, hsa-mir-424, hsa-mir-3678, hsa-let-7a-2, hsa-mir-4763, hsa-mir-103a-2, hsa-mir-4734, hsa-mir-6859-3, hsa-mir-4529, hsa-mir-6839, hsa-mir-4503,
hsa-mir-5003, hsa-mir-1306, hsa-mir-301a, hsa-mir-548d-2, hsa-mir-6775, hsa-mir-6780b, hsa-mir-6081, hsa-mir-1255b-2, hsa-mir-6516, hsa-mir-568, hsa-mir-3655, hsa-mir-6796, hsa-mir-4754, hsa-mir-3202-1, hsa-mir-5690, hsa-mir-6070, hsa-mir-4680, hsa-mir-6737, hsa-mir-212, hsa-mir-12118, hsa-mir-346, hsa-mir-6732, hsa-mir-1244-1, hsa-mir-3183, hsa-mir-6837,
hsa-mir-4523, hsa-mir-33a, hsa-let-7i, hsa-mir-9851, hsa-mir-148a, hsa-mir-1-1, hsa-mir-762, hsa-mir-23b, hsa-mir-29c, hsa-mir-5581, hsa-mir-3154, hsa-mir-10392, hsa-mir-4530, hsa-mir-548aw, hsa-mir-6847, hsa-mir-7106, hsa-mir-2278, hsa-mir-5094, hsa-mir-4739, hsa-mir-4738, hsa-mir-3913-2, hsa-mir-619, hsa-mir-5187, hsa-mir-5706, hsa-mir-5093,
hsa-mir-4660, hsa-mir-584, hsa-mir-10397, hsa-mir-4720, hsa-mir-6868, hsa-mir-4669, hsa-mir-661, hsa-mir-125b-1, hsa-mir-17, hsa-mir-6764, hsa-mir-3140, hsa-mir-3121, hsa-mir-3936, hsa-mir-4477a, hsa-mir-2355, hsa-mir-3180-1, hsa-mir-4315-1, hsa-mir-4779, hsa-mir-4310, hsa-mir-577, hsa-mir-6787, hsa-mir-324, hsa-mir-4730, hsa-mir-194-1, hsa-mir-6816,
hsa-mir-503, hsa-mir-1322, hsa-mir-3179-4, hsa-mir-181d, hsa-mir-6512, hsa-mir-12136, hsa-mir-580, hsa-mir-4740, hsa-mir-4534, hsa-mir-1184-2, hsa-mir-2277, hsa-mir-6768, hsa-mir-5001, hsa-mir-6784, hsa-mir-10393, hsa-mir-2276, hsa-mir-1180, hsa-mir-3198-2, hsa-mir-3610, hsa-mir-196b, hsa-mir-1207, hsa-mir-4803, hsa-mir-125b-2, hsa-mir-6857, hsa-mir-3194,
hsa-mir-922, hsa-mir-8055, hsa-mir-5582, hsa-mir-6735, hsa-mir-7150, hsa-mir-4756, hsa-mir-10396a, hsa-mir-5585, hsa-mir-4260, hsa-mir-3152, hsa-mir-146b, hsa-mir-5004, hsa-mir-3680-2, hsa-mir-1277, hsa-mir-1539, hsa-mir-92a-1, hsa-mir-6719, hsa-mir-562, hsa-mir-12129, hsa-mir-6851, hsa-mir-3128, hsa-mir-6733, hsa-mir-551b, hsa-mir-6514, hsa-mir-3691,
hsa-mir-6802, hsa-mir-135b, hsa-mir-5087, hsa-mir-3926-2, hsa-mir-3662, hsa-mir-3935, hsa-mir-3648-2, hsa-mir-4728, hsa-mir-4663, hsa-mir-548al, hsa-mir-6797, hsa-mir-4458, hsa-mir-6848, hsa-mir-4323, hsa-mir-4319, hsa-mir-578, hsa-mir-582, hsa-mir-145, hsa-mir-4695, hsa-mir-7-1, hsa-mir-3124, hsa-mir-933, hsa-mir-10525, hsa-mir-4519, hsa-mir-3922,
hsa-mir-6125, hsa-mir-6509, hsa-mir-6895, hsa-mir-4512, hsa-mir-4794, hsa-mir-4638, hsa-mir-4655, hsa-mir-4500, hsa-mir-7109, hsa-mir-6785, hsa-mir-4506, hsa-mir-4786, hsa-mir-7844, hsa-mir-561, hsa-mir-4716, hsa-mir-1236, hsa-mir-6750, hsa-mir-3618, hsa-mir-20a, hsa-mir-1302-10, hsa-mir-4256, hsa-mir-6748, hsa-mir-6731, hsa-mir-4435-2, hsa-mir-4751,
hsa-mir-6855, hsa-mir-6884, hsa-mir-1302-11, hsa-mir-4744, hsa-mir-3122, hsa-mir-92b, hsa-mir-4657, hsa-mir-3650, hsa-mir-6861, hsa-mir-6736, hsa-mir-664b, hsa-mir-3142, hsa-mir-663a, hsa-mir-1292, hsa-mir-589, hsa-mir-553, hsa-mir-6831, hsa-mir-1228, hsa-mir-3134, hsa-mir-6852, hsa-mir-4634, hsa-mir-3180-2, hsa-mir-4787, hsa-mir-3150a, hsa-mir-6511a-1,
hsa-mir-4761, hsa-mir-628, hsa-mir-3173, hsa-mir-378d-2, hsa-mir-4677, hsa-mir-133a-2, hsa-mir-378h, hsa-mir-7978, hsa-mir-4723, hsa-mir-7845, hsa-mir-7113, hsa-mir-625, hsa-mir-8066, hsa-mir-378j, hsa-mir-203b, hsa-mir-664a, hsa-mir-1302-3, hsa-mir-199b, hsa-mir-3180-3, hsa-mir-5580, hsa-mir-3184, hsa-mir-3912, hsa-mir-3679, hsa-mir-4654, hsa-mir-3193,
hsa-mir-3185, hsa-mir-6743, hsa-mir-4645, hsa-mir-6842, hsa-mir-548s, hsa-mir-4726, hsa-mir-6790, hsa-mir-3163, hsa-mir-3175, hsa-mir-6730, hsa-mir-1343, hsa-mir-1304, hsa-mir-609, hsa-mir-4678, hsa-mir-6769b, hsa-mir-4315-2, hsa-mir-591, hsa-mir-4517, hsa-mir-30c-1, hsa-mir-3928, hsa-mir-10398, hsa-mir-936, hsa-mir-4690, hsa-mir-641, hsa-mir-4422,
hsa-mir-6888, hsa-mir-216a, hsa-mir-6833, hsa-mir-6872, hsa-mir-16-2, hsa-mir-548k, hsa-mir-215, hsa-mir-556, hsa-mir-3136, hsa-mir-181a-2, hsa-mir-548v, hsa-mir-6879, hsa-mir-5689, hsa-mir-6815, hsa-mir-614, hsa-mir-635, hsa-mir-3677, hsa-mir-6513, hsa-mir-3159, hsa-mir-3926-1, hsa-mir-3130-2, hsa-mir-1915, hsa-mir-1231, hsa-mir-4691, hsa-mir-548aq,
hsa-mir-6826, hsa-mir-6871, hsa-mir-1290, hsa-mir-9898, hsa-mir-3942, hsa-mir-466, hsa-mir-6844, hsa-mir-548u, hsa-mir-6791, hsa-mir-935, hsa-mir-5697, hsa-mir-4648, hsa-mir-6783, hsa-mir-6800, hsa-mir-11401, hsa-mir-3165, hsa-mir-943, hsa-mir-3120, hsa-mir-6862-1, hsa-mir-4485, hsa-mir-548l, hsa-mir-4444-1, hsa-mir-4999, hsa-mir-10394, hsa-mir-558,
hsa-mir-4470, hsa-mir-6515, hsa-mir-455, hsa-mir-19a, hsa-mir-1278, hsa-mir-4508, hsa-mir-605, hsa-mir-877, hsa-mir-181c, hsa-mir-6812, hsa-mir-18a, hsa-mir-4479, hsa-mir-4504, hsa-mir-3619, hsa-mir-6741, hsa-mir-711, hsa-mir-2909, hsa-mir-12130, hsa-mir-6766, hsa-mir-5091, hsa-mir-940, hsa-mir-6885, hsa-mir-4729, hsa-mir-1307, hsa-mir-4802,
hsa-mir-132, hsa-mir-548o-2, hsa-mir-3913-1, hsa-mir-6853, hsa-mir-640, hsa-mir-615, hsa-mir-4320, hsa-mir-593, hsa-mir-1226, hsa-mir-6739, hsa-mir-4453, hsa-mir-6758, hsa-mir-548q, hsa-mir-7114, hsa-mir-4442, hsa-mir-637, hsa-mir-6755, hsa-mir-15b, hsa-mir-210, hsa-mir-6782, hsa-let-7a-3, hsa-mir-548j, hsa-mir-181b-2, hsa-mir-3646, hsa-mir-3666,
hsa-mir-24-1, hsa-mir-29b-2, hsa-mir-3941, hsa-mir-4796, hsa-mir-6803, hsa-mir-3651, hsa-mir-4263, hsa-mir-5009, hsa-mir-1302-2, hsa-mir-6814, hsa-mir-146a, hsa-mir-4758, hsa-mir-4437, hsa-mir-6770-3, hsa-mir-27b, hsa-mir-1273c, hsa-mir-1255a, hsa-mir-4743, hsa-mir-4438, hsa-mir-6838, hsa-mir-320b-2, hsa-mir-3192, hsa-mir-4448, hsa-mir-10395, hsa-mir-4488,
hsa-mir-6843, hsa-mir-3940, hsa-mir-365a, hsa-mir-544b, hsa-mir-4425, hsa-mir-5692b, hsa-mir-581, hsa-mir-6835, hsa-mir-647, hsa-mir-601, hsa-mir-629, hsa-mir-4762, hsa-mir-4659a, hsa-mir-6854, hsa-mir-6074, hsa-mir-1268b, hsa-mir-3917, hsa-mir-4469, hsa-mir-4259, hsa-mir-1909, hsa-mir-4451, hsa-mir-6827, hsa-mir-1271, hsa-mir-6529, hsa-mir-8073,
hsa-mir-6504, hsa-mir-107, hsa-mir-1205, hsa-mir-6862-2, hsa-mir-8072, hsa-mir-1248, hsa-mir-7706, hsa-mir-4296, hsa-mir-6894, hsa-mir-1203, hsa-mir-5703, hsa-mir-454, hsa-mir-6786, hsa-mir-6776, hsa-mir-3977, hsa-mir-658, hsa-mir-6866, hsa-mir-5047, hsa-mir-95, hsa-mir-9986, hsa-mir-3179-1, hsa-mir-1296, hsa-mir-4642, hsa-mir-6863, hsa-mir-6806,
hsa-mir-6717, hsa-mir-128-1, hsa-mir-4312, hsa-mir-616, hsa-mir-4505, hsa-mir-203a, hsa-mir-3115, hsa-mir-5190, hsa-mir-106b, hsa-mir-6505, hsa-mir-6124, hsa-mir-3675, hsa-mir-8079, hsa-mir-4646, hsa-mir-4651, hsa-mir-937, hsa-mir-1469, hsa-mir-19b-1, hsa-mir-606, hsa-mir-4708, hsa-mir-100, hsa-mir-30a, hsa-mir-10522, hsa-mir-4706, hsa-mir-6721,
hsa-mir-6749, hsa-mir-3663, hsa-mir-25, hsa-mir-3916, hsa-mir-4526, hsa-mir-6874, hsa-mir-659, hsa-mir-93, hsa-mir-4664, hsa-mir-7107, hsa-mir-6820, hsa-mir-1184-1, hsa-mir-612, hsa-mir-7111, hsa-mir-6770-1, hsa-mir-1262, hsa-mir-5586, hsa-mir-6747, hsa-mir-10526, hsa-mir-3199-2, hsa-mir-6134, hsa-mir-3133, hsa-mir-4781, hsa-mir-8075, hsa-mir-10a,
hsa-mir-1914, hsa-mir-8063, hsa-mir-4668, hsa-mir-3654, hsa-mir-6859-1, hsa-mir-6804, hsa-mir-6878, hsa-mir-3939, hsa-mir-4525, hsa-mir-4784, hsa-mir-3064, hsa-mir-6752, hsa-mir-499a, hsa-mir-3160-1, hsa-mir-6751, hsa-mir-21, hsa-mir-7160, hsa-mir-3146, hsa-mir-4727, hsa-mir-4482, hsa-mir-5705, hsa-mir-1184-3, hsa-mir-196a-1, hsa-mir-6799
